Organism: Canis lupus familiaris
Source: Gene Ontology annotations
Aspect: biological process
Evidence codes: IBA biological aspect of ancestor; IEA electronic annotation

Genes annotated directly (2):
- ALKBH7 (alkB homolog 7): involved in, IEA
- PPIF (peptidylprolyl isomerase F): involved in, IBA; IEA

GO term: regulation of mitochondrial membrane permeability involved in programmed necrotic cell death
Any regulation of mitochondrial membrane permeability that is involved in programmed necrotic cell death.
Identifier: GO:1902445
Synonyms: regulation of transport across mitochondrial membrane involved in programmed necrotic cell death
Parent terms: is a regulation of mitochondrial membrane permeability; part of programmed necrotic cell death
